laminin trimer
Xenopus tropicalis, Gene Ontology annotations

A large, extracellular glycoprotein complex composed of three different polypeptide chains, alpha, beta and gamma. Provides an integral part of the structural scaffolding of basement membranes.

Identifier: GO:0043256
Parent terms: is a extracellular protein-containing complex; part of laminin network
Child terms with annotated genes: laminin-111 trimer (1); laminin-511 trimer (2)
Aspect: cellular component
Evidence codes: IBA biological aspect of ancestor; IEA electronic annotation

Genes annotated directly (1):
- lama1 (laminin subunit alpha 1): part of, IEA

Genes annotated directly: part of, IBA (6):
- lamb1 (laminin subunit beta 1)
- lamb3 (laminin subunit beta 3)
- lamb4 (laminin subunit beta 4)
- LOC100494394 (netrin-4)
- ntn4 (netrin 4)
- XB5969698 (provisional ortholog of laminin subunit beta 4)

Further genes annotated to more specific terms (1):
- lama5 (laminin subunit alpha 5)
